Organism: Homo sapiens
Source: MSigDB 2026.2.Hs, GO molecular function

Members (6):
- ATAT1 (alpha tubulin acetyltransferase 1)
- EP300 (EP300 lysine acetyltransferase)
- ESCO2 (establishment of sister chromatid cohesion N-acetyltransferase 2)
- KAT2B (lysine acetyltransferase 2B)
- NAT8 (N-acetyltransferase 8 (putative))
- NAT8B (N-acetyltransferase 8B (putative, gene/pseudogene))

Gene set: GOMF_L_LYSINE_N6_ACETYLTRANSFERASE_ACTIVITY_ACTING_ON_ACETYL_PHOSPHATE_AS_DONOR
L-lysine N6-acetyltransferase activity, acting on acetyl phosphate as donor
Exact source: GO:0004468
